microRNA set: Ddost
Species: Mus musculus
Database: miEAA, NPInter mature

microRNAs (4):
mmu-miR-1192, mmu-miR-181a-2-3p, mmu-miR-1961, mmu-miR-98-5p
